Organism: Homo sapiens
Source: Enrichr library Orphanet Augmented 2021
Set type: genes associated with a disease
Resource: http://www.orphadata.org/

Genes (101):
- AC112229
- ACP6 (acid phosphatase 6, lysophosphatidic)
- ACTR3C (actin related protein 3C)
- AGR2 (anterior gradient 2, protein disulphide isomerase family member)
- AKAP1 (A-kinase anchoring protein 1)
- ALS2CL (ALS2 C-terminal like)
- ARHGEF37 (Rho guanine nucleotide exchange factor 37)
- ATP2C2 (ATPase secretory pathway Ca2+ transporting 2)
- BAIAP2L1 (BAR/IMD domain containing adaptor protein 2 like 1)
- CCDC85C (coiled-coil domain containing 85C)
- CD46 (CD46 molecule)
- CDH1 (cadherin 1)
- CDS1 (CDP-diacylglycerol synthase 1)
- CHMP4C (charged multivesicular body protein 4C)
- CNKSR1 (connector enhancer of kinase suppressor of Ras 1)
- COBL (cordon-bleu WH2 repeat protein)
- CRB3 (crumbs cell polarity complex component 3)
- CYP2J2 (cytochrome P450 family 2 subfamily J member 2)
- CYP4F11 (cytochrome P450 family 4 subfamily F member 11)
- CYP4F12 (cytochrome P450 family 4 subfamily F member 12)
- ECHDC2 (enoyl-CoA hydratase domain containing 2)
- EFNA1 (ephrin A1)
- EHF (ETS homologous factor)
- ELF3 (E74 like ETS transcription factor 3)
- ENTPD2 (ectonucleoside triphosphate diphosphohydrolase 2)
- ENTPD5 (ectonucleoside triphosphate diphosphohydrolase 5)
- EPN3 (epsin 3)
- EPPK1 (epiplakin 1)
- EPS8L2 (EPS8 signaling adaptor L2)
- ERBB3 (erb-b2 receptor tyrosine kinase 3)
- ERMP1 (endoplasmic reticulum metallopeptidase 1)
- ESRP2 (epithelial splicing regulatory protein 2)
- EVPL (envoplakin)
- EXPH5 (exophilin 5)
- FA2H (fatty acid 2-hydroxylase)
- FAM110C (family with sequence similarity 110 member C)
- FCSK (fucose kinase)
- FHIP1A (FHF complex subunit HOOK interacting protein 1A)
- FITM2 (fat storage inducing transmembrane protein 2)
- FOXA1 (forkhead box A1)
- FXYD3 (FXYD domain containing ion transport regulator 3)
- GPD1L (glycerol-3-phosphate dehydrogenase 1 like)
- GRB7 (growth factor receptor bound protein 7)
- HID1 (HID1 domain containing)
- HOOK2 (hook microtubule tethering protein 2)
- ITGB4 (integrin subunit beta 4)
- ITGB6 (integrin subunit beta 6)
- KIAA1671 (KIAA1671)
- KRT8 (keratin 8)
- LAMA3 (laminin subunit alpha 3)
- LLGL2 (LLGL scribble cell polarity complex component 2)
- LMTK2 (lemur tail kinase 2)
- LONP2 (lon peptidase 2, peroxisomal)
- LPIN3 (lipin 3)
- MAL2 (mal, T cell differentiation protein 2)
- MAP7 (microtubule associated protein 7)
- MISP (mitotic spindle positioning)
- MKRN2OS (MKRN2 opposite strand)
- MPZL2 (myelin protein zero like 2)
- MTUS1 (microtubule associated scaffold protein 1)
- MUC20 (mucin 20, cell surface associated)
- MYH14 (myosin heavy chain 14)
- MYO5B (myosin VB)
- MYO5C (myosin VC)
- MYORG (myogenesis regulating glycosidase)
- PATJ (PATJ crumbs cell polarity complex component)
- PDE8A (phosphodiesterase 8A)
- PDXK (pyridoxal kinase)
- PEX11A (peroxisomal biogenesis factor 11 alpha)
- PFKFB2 (6-phosphofructo-2-kinase/fructose-2,6-biphosphatase 2)
- PKP2 (plakophilin 2)
- PLEKHA7 (pleckstrin homology domain containing A7)
- PLEKHH1 (pleckstrin homology, MyTH4 and FERM domain containing H1)
- PPIP5K1 (diphosphoinositol pentakisphosphate kinase 1)
- PPL (periplakin)
- PPP1R13B (protein phosphatase 1 regulatory subunit 13B)
- PROM2 (prominin 2)
- PRR15L (proline rich 15 like)
- PRSS8 (serine protease 8)
- PTPN3 (protein tyrosine phosphatase non-receptor type 3)
- RETSAT (retinol saturase)
- RNF207 (ring finger protein 207)
- RORC (RAR related orphan receptor C)
- SACK1H (scaffolding CK1 anchoring protein H)
- SAR1B (secretion associated Ras related GTPase 1B)
- SLC22A5 (solute carrier family 22 member 5)
- SLC46A1 (solute carrier family 46 member 1)
- SLC9A2 (solute carrier family 9 member A2)
- STARD10 (StAR related lipid transfer domain containing 10)
- SUN1 (Sad1 and UNC84 domain containing 1)
- TJP3 (tight junction protein 3)
- TMC4 (transmembrane channel like 4)
- TMEM139 (transmembrane protein 139)
- TMEM184A (transmembrane protein 184A)
- TMEM62 (transmembrane protein 62)
- TNK1 (tyrosine kinase non receptor 1)
- TOB1 (transducer of ERBB2, 1)
- TPD52L1 (TPD52 like 1)
- TSPAN1 (tetraspanin 1)
- TTC39A (tetratricopeptide repeat domain 39A)
- URGCP (upregulator of cell proliferation)

Set: Systemic primary carnitine deficiency ORPHA:158
